Organism: Homo sapiens
Source: Harmonizome dataset CTD Gene-Chemical Interactions
Set type: chemical
Association: gene-chemical associations by manual literature curation
Measurement: association by literature curation

Genes (90):
- ACTB (actin beta)
- ACTC1 (actin alpha cardiac muscle 1)
- AFP (alpha fetoprotein)
- ALDH1A1 (aldehyde dehydrogenase 1 family member A1)
- AQP4 (aquaporin 4)
- CAT (catalase)
- CD34 (CD34 molecule)
- CD9 (CD9 molecule)
- CDH5 (cadherin 5)
- CDX2 (caudal type homeobox 2)
- COL1A1 (collagen type I alpha 1 chain)
- COL2A1 (collagen type II alpha 1 chain)
- CRABP2 (cellular retinoic acid binding protein 2)
- CRIPTO (cripto, EGF-CFC family member)
- CYP2E1 (cytochrome P450 family 2 subfamily E member 1)
- DDX4 (DEAD-box helicase 4)
- DES (desmin)
- DNMT1 (DNA methyltransferase 1)
- DNMT3B (DNA methyltransferase 3 beta)
- EEF1A1 (eukaryotic translation elongation factor 1 alpha 1)
- EOMES (eomesodermin)
- ERAS (ES cell expressed Ras)
- FGF4 (fibroblast growth factor 4)
- FGF5 (fibroblast growth factor 5)
- FOXA2 (forkhead box A2)
- GABRB3 (gamma-aminobutyric acid type A receptor subunit beta3)
- GAPDH (glyceraldehyde-3-phosphate dehydrogenase)
- GATA4 (GATA binding protein 4)
- GATA6 (GATA binding protein 6)
- GBX2 (gastrulation brain homeobox 2)
- GCM1 (GCM transcription factor 1)
- GDF3 (growth differentiation factor 3)
- GFAP (glial fibrillary acidic protein)
- HBZ (hemoglobin subunit zeta)
- IAPP (islet amyloid polypeptide)
- IFITM1 (interferon induced transmembrane protein 1)
- IFITM2 (interferon induced transmembrane protein 2)
- IGHG1 (immunoglobulin heavy constant gamma 1 (G1m marker))
- IL1B (interleukin 1 beta)
- IL5 (interleukin 5)
- IL6ST (interleukin 6 cytokine family signal transducer)
- ISL1 (ISL LIM homeobox 1)
- KIT (KIT proto-oncogene, receptor tyrosine kinase)
- KRT1 (keratin 1)
- LAMA1 (laminin subunit alpha 1)
- LAMB1 (laminin subunit beta 1)
- LEFTY1 (left-right determination factor 1)
- LEFTY2 (left-right determination factor 2)
- LIFR (LIF receptor subunit alpha)
- MAPK1 (mitogen-activated protein kinase 1)
- MAPK3 (mitogen-activated protein kinase 3)
- MET (MET proto-oncogene, receptor tyrosine kinase)
- MNX1 (motor neuron and pancreas homeobox 1)
- MPO (myeloperoxidase)
- MYF5 (myogenic factor 5)
- MYOD1 (myogenic differentiation 1)
- NAMPT (nicotinamide phosphoribosyltransferase)
- NANOG (Nanog homeobox)
- NEUROD1 (neuronal differentiation 1)
- NODAL (nodal growth differentiation factor)
- NOG (noggin)
- NOS2 (nitric oxide synthase 2)
- NPPA (natriuretic peptide A)
- NR5A2 (nuclear receptor subfamily 5 group A member 2)
- NR6A1 (nuclear receptor subfamily 6 group A member 1)
- OLIG2 (oligodendrocyte transcription factor 2)
- PAX6 (paired box 6)
- PCNA (proliferating cell nuclear antigen)
- PECAM1 (platelet and endothelial cell adhesion molecule 1)
- PODXL (podocalyxin like)
- POR (cytochrome p450 oxidoreductase)
- POU5F1 (POU class 5 homeobox 1)
- PTGS2 (prostaglandin-endoperoxide synthase 2)
- RELA (RELA proto-oncogene, NF-kB subunit)
- SEMA3A (semaphorin 3A)
- SOX17 (SRY-box transcription factor 17)
- SST (somatostatin)
- SYCP3 (synaptonemal complex protein 3)
- SYP (synaptophysin)
- TAT (tyrosine aminotransferase)
- TBXT (T-box transcription factor T)
- TERT (telomerase reverse transcriptase)
- TFCP2L1 (transcription factor CP2 like 1)
- TH (tyrosine hydroxylase)
- TNF (tumor necrosis factor)
- UTF1 (undifferentiated embryonic cell transcription factor 1)
- WT1 (WT1 transcription factor)
- XDH (xanthine dehydrogenase)
- XIST (X inactive specific transcript)
- ZFP42 (ZFP42 zinc finger protein)

Set: Acetic Acid
A simple monocarboxylic acid containing two carbons. (Chemical Entities of Biological Interest Ontology, CHEBI_15366)
Link: http://ctdbase.org/detail.go?type=chem&acc=D019342
